PBX3_A549_hg19_2 (part 2 of 2)
Homo sapiens, Harmonizome dataset ENCODE Transcription Factor Binding Site Profiles

Set type: transcription factor binding site profile
Association: gene-transcription factor binding site profile associations by binding of transcription factor near transcription start site of gene in cell line
Measurement: transcription factor DNA-binding by ChIP-seq

Genes, continued:
MRPL12, MRPL16, MRPL18, MRPL20, MRPL21, MRPL23, MRPL24, MRPL28, MRPL34, MRPL37, MRPL38, MRPL39, MRPL40, MRPL44, MRPL46, MRPL48, MRPL51, MRPL53, MRPL58, MRPS11, MRPS12, MRPS16, MRPS23, MRPS26, MRPS28,
MRPS33, MRPS34, MRPS7, MRRF, MRTFA, MSANTD2, MSANTD4, MSH2, MSH4, MSH6, MSL1, MSLNL, MSMO1, MST1P2, MTA2, MTF2, MTFP1, MTFR1, MTFR2, MTG1, MTG2, MTHFD1, MTHFD1L, MTHFD2, MTHFR,
MTIF2, MTMR12, MTMR4, MTOR, MTR, MTRFR, MTTP, MTUS1, MTX1, MUC1, MUS81, MVP, MXD1, MXD4, MYADM, MYBBP1A, MYBL1, MYC, MYD88, MYG1, MYH10, MYH14, MYH9, MYL6, MYLIP,
MYO19, MYOCD, MYOZ3, MYPOP, MZF1, N4BP1, NAA38, NABP1, NABP2, NACA, NADK2, NAGK, NAGLU, NAIF1, NANOS1, NANP, NANS, NAP1L1, NAP1L4, NAPRT, NARF, NAT14, NAT9, NATD1, NAXD,
NAXE, NBEAL1, NBPF1, NBR1, NCAPD2, NCAPG2, NCAPH, NCBP3, NCK1, NCKAP1, NCKIPSD, NCOA2, NCOA3, NCOA5, NCOR1, NCR3LG1, NDEL1, NDRG1, NDST2, NDUFA10, NDUFA12, NDUFA2, NDUFA7, NDUFA9, NDUFAB1,
NDUFAF1, NDUFAF3, NDUFAF6, NDUFAF8, NDUFB1, NDUFB10, NDUFB2, NDUFB7, NDUFS1, NDUFS3, NDUFS7, NEAT1, NECAB2, NECAB3, NEIL1, NEK8, NELFB, NEMP1, NEURL2, NF1, NF2, NFAT5, NFATC2, NFATC2IP, NFE2L1,
NFE2L2, NFIA, NFIL3, NFKB2, NFKBIA, NFKBIB, NFKBID, NFYA, NFYB, NGDN, NGRN, NHERF1, NIBAN2, NIP7, NIPAL3, NISCH, NKIRAS1, NKIRAS2, NKX3-1, NKX3-2, NLE1, NLK, NME1, NME1-NME2, NME2,
NME3, NME4, NMT1, NNMT, NOC2L, NOC4L, NOCT, NOL10, NOL11, NOL9, NOLC1, NOM1, NONO, NOP16, NOP2, NOP53, NOP56, NOP58, NOSIP, NOTCH1, NOVA1, NOXO1, NPAS4, NPHP4, NPLOC4,
NPM1, NPM3, NQO1, NR1D2, NR1H2, NR2C2, NR3C2, NR4A3, NRARP, NRAS, NRBP1, NRCAM, NRP1, NRSN2, NRXN2, NSA2, NSFL1C, NSL1, NSMCE1, NSMCE2, NT5C, NT5DC2, NT5DC3, NUBP1, NUBP2,
NUCKS1, NUCLEOLIN, NUDC, NUDT16L1, NUDT17, NUDT2, NUF2, NUFIP2, NUMB, NUMBL, NUP107, NUP188, NUP37, NUP62, NUP98, NUTF2, NXF1, NXNL2, NXPE3, NXT1, OARD1, OAZ1, ODF2, OGA, OGDH,
OGFOD2, OGG1, OGT, OIP5-AS1, OLMALINC, ONECUT2, OPA3, ORAI3, ORC2, ORC6, ORMDL1, ORMDL2, ORMDL3, OS9, OSBP, OSBPL2, OSBPL3, OSBPL8, OSBPL9, OSGIN1, OSMR, OSR2, OST4, OTUB1, OTUB2,
OTUD5, OTUD7B, OTULIN, OTULINL, OTX1, OVCA2, OXLD1, OXSR1, P2RX4, P2RX6P, P3H4, P4HA1, P4HB, PABPC1, PABPC1L, PABPN1, PACS1, PACSIN2, PADI2, PAF1, PAFAH1B2, PAFAH1B3, PAFAH2, PAIP1, PAIP2B,
PALB2, PAN2, PANK2, PAOX, PAQR4, PARK7, PARL, PARP12, PARP2, PARPBP, PASK, PATZ1, PAWR, PAXIP1, PBLD, PBX1, PBX3, PC, PCBD2, PCBP2, PCDH10, PCDH9, PCF11, PCGF2, PCID2,
PCIF1, PCLAF, PCNA-AS1, PCNP, PCNX3, PCNX4, PCP4L1, PCSK5, PCTP, PCYOX1, PCYOX1L, PCYT1A, PCYT2, PDCD2L, PDCD6, PDE4A, PDE6D, PDE8A, PDF, PDIA4, PDIA5, PDIA6, PDK2, PDP2, PDPK1,
PDXP, PDZD7, PEAK1, PEDS1, PEDS1-UBE2V1, PEF1, PELP1, PEMT, PEPD, PER2, PER3, PES1, PET100, PET117, PEX12, PEX13, PEX2, PEX3, PEX39, PFKFB4, PFN1, PFN2, PFN4, PGAM2, PGAM5,
PGAP2, PGAP6, PGD, PGK1, PGM1, PGP, PGS1, PHF1, PHF12, PHF13, PHF14, PHF20, PHF21A, PHF21B, PHF23, PHIP, PHKB, PHLDA1, PHLDA2, PHPT1, PHTF2, PHYH, PIAS4, PIDD1, PIGL,
PIGN, PIGO, PIGW, PIH1D1, PIK3R1, PIK3R3, PIKFYVE, PIM1, PIM3, PIMREG, PIN1, PIP4K2B, PIP4K2C, PIP4P1, PIP5KL1, PITRM1, PJA1, PJA2, PKDCC, PKM, PKMYT1, PKNOX1, PKP4, PLAG1, PLCB3,
PLCB4, PLCG1, PLCL1, PLCXD1, PLD3, PLEC, PLEKHA8, PLEKHB2, PLEKHG2, PLEKHH2, PLEKHM3, PLEKHO2, PLIN3, PLK1, PLK2, PLK3, PLK4, PLOD2, PLP2, PLS3, PMEPA1, PMF1, PMF1-BGLAP, PMS1, PMVK,
PNKD, PNN, PNPLA6, PNPLA8, PNPO, PNRC1, POC5, PODNL1, PODXL2, POFUT4, POGK, POGZ, POLD1, POLD2, POLD4, POLDIP2, POLDIP3, POLE, POLE3, POLG, POLG2, POLR1D, POLR1G, POLR2A, POLR2G,
POLR2H, POLR2I, POLR2L, POLR2M, POLR3A, POLR3B, POLR3C, POLR3D, POLR3E, POLR3G, POLR3K, POLRMT, POM121L2, POMP, POMT2, POP4, POR, POU3F1, POU3F3, PPFIA3, PPFIBP1, PPIA, PPIB, PPIL4, PPM1B,
PPM1D, PPM1G, PPM1K, PPOX, PPP1CC, PPP1R12A, PPP1R12C, PPP1R13L, PPP1R14B, PPP1R15A, PPP1R15B, PPP1R27, PPP1R35, PPP1R37, PPP1R3C, PPP1R7, PPP1R8, PPP1R9B, PPP2R1A, PPP2R2A, PPP2R5A, PPP2R5B, PPP2R5E, PPP3CA, PPP3CA-DT,
PPP3CC, PPP3R1, PPP4R3A, PPP5C, PPP6R1, PPP6R3, PQBP1, PRADC1, PRC1, PRDM7, PRDM9, PRDX1, PRDX5, PRECSIT, PREX1, PRIMPOL, PRKAB2, PRKACA, PRKAG1, PRKAR1B, PRKCA, PRKD2, PRKRIP1, PRMT1, PRMT2IP,
PRMT7, PROCA1, PROSER3, PRPF18, PRPF31, PRPF4, PRPF40A, PRPF40B, PRPF8, PRPSAP1, PRR11, PRR12, PRR13, PRR19, PRR7, PRRG2, PRRT2, PRSS23, PRSS27, PRTG, PSAP, PSCA, PSD, PSIP1, PSKH1,
PSMA3-AS1, PSMB10, PSMB3, PSMC3IP, PSMD12, PSMD3, PSMD4, PSMD8, PSMD9, PSME3, PSME4, PSMG3, PTAR1, PTBP1, PTCD1, PTDSS2, PTEN, PTGES3, PTK2B, PTK6, PTMA, PTMS, PTOV1, PTP4A1, PTPDC1,
PTPN11, PTPN12, PTPN13, PTPN2, PTPN23, PTPN6, PUF60, PUM3, PURA, PURB, PUS1, PUS10, PUS7, PVR, PWWP2A, PXK, PXMP2, PXMP4, PYCR1, PYCR2, PYGB, PYGM, PYGO2, QTGAL, R3HDM1,
RAB10, RAB11A, RAB11B, RAB26, RAB34, RAB35, RAB39A, RAB3A, RAB40B, RAB40C, RAB4B, RAB4B-EGLN2, RAB5B, RAB5C, RAB6A, RAB8A, RABAC1, RABEP1, RABEPK, RABGEF1, RABGGTA, RAC3, RAD1, RAD17, RAD23A,
RAD23B, RAD51AP1, RAD51AP2, RAD52, RAD9A, RAF1, RAI1, RALGDS, RALGPS1, RAN, RANBP2, RANGAP1, RANGRF, RAP1B, RAP2B, RARB, RARS1, RASAL2, RASSF4, RASSF6, RBBP8, RBCK1, RBL1, RBL2, RBM14,
RBM14-RBM4, RBM15, RBM15B, RBM18, RBM25, RBM27, RBM28, RBM34, RBM39, RBM4, RBM42, RBMX, RBSN, RBX1, RCCD1, RCE1, RCOR1, RCOR2, RCOR3, RECQL, REEP5, REL, RELA, RELB, RELCH,
RELL2, REPIN1, RESF1, RETREG2, RETREG3, REXO4, RFESD, RFWD3, RFX1, RFX2, RFX3, RGL1, RGL2, RGS5, RGS9BP, RHBDD1, RHBDL1, RHOB, RHOF, RHOT2, RHPN1, RHPN1-AS1, RHPN2, RIC8A, RIC8B,
RICTOR, RIF1, RILP, RIN1, RIOK3, RIOX1, RIT1, RITA1, RMDN1, RMI1, RMI2, RMND5B, RMRP, RNASEH1, RND1, RND3, RNF103, RNF114, RNF115, RNF121, RNF13, RNF135, RNF139, RNF151, RNF166,
RNF167, RNF19B, RNF20, RNF213, RNF34, RNF38, RNF4, RNF44, RNF5P1, RNF6, RNF7, RNFT2, RNH1, RNPS1, RNU11, RNU12, RNU4ATAC, RO60, ROGDI, ROPN1L, RP1L1, RPA1, RPH3AL, RPIA, RPL10,
RPL11, RPL12, RPL13, RPL13A, RPL13AP5, RPL15, RPL18, RPL18A, RPL23, RPL26, RPL28, RPL3, RPL30, RPL31, RPL36, RPL36AL, RPL38, RPL39, RPL4, RPL41, RPL8, RPLP0, RPLP1, RPN2, RPP25,
RPP25L, RPPH1, RPS11, RPS14, RPS15A, RPS16, RPS19, RPS2, RPS20, RPS21, RPS23, RPS26, RPS27L, RPS28, RPS4X, RPS5, RPS6, RPS6KA3, RPS6KA5, RPS6KB2, RPS7, RPS9, RPSA, RPUSD1, RPUSD3,
RRAGA, RRAGC, RRAS, RRBP1, RRM2, RRP15, RRP36, RRP8, RSAD1, RSBN1L, RSPH4A, RSRC2, RSRP1, RTEL1, RTEL1-TNFRSF6B, RTKN, RTN4, RTRAF, RTTN, RUSC1, RUSC1-AS1, RUSC2, RUSF1, RUVBL1, RUVBL2,
RWDD4, S100A10, S100A2, S100A5, S100PBP, SAAL1, SACK1D, SACK1E, SACK1G, SALL1, SAMD4B, SAMM50, SAMTOR, SANBR, SAP30L, SAR1B, SARAF, SARNP, SARS2, SAT1, SAV1, SAXO6, SCAF1, SCAF11, SCAF8,
SCAI, SCAMP2, SCAMP3, SCAMP4, SCAND1, SCAND2P, SCARNA13, SCARNA2, SCLY, SCN1B, SCO1, SCO2, SCRIB, SCRN2, SCYL2, SDAD1, SDC1, SDC2, SDC4, SDHAF2, SDHAF3, SEC16A, SEC22A, SEC23A, SEC24A,
SEC31A, SEC61B, SECISBP2, SECISBP2L, SEL1L, SELENOH, SELENOI, SELENOO, SELENOW, SEMA3C, SEPHS1, SEPHS2, SEPTIN10, SEPTIN2, SEPTIN7, SEPTIN9, SERP1, SERPINE1, SERTAD1, SERTAD2, SERTAD3, SETD1A, SETD3, SETD5, SETD7,
SF1, SF3A1, SF3B1, SF3B4, SF3B6, SFPQ, SFR1, SFSWAP, SFT2D3, SFXN2, SFXN3, SFXN5, SGF29, SGMS1, SGSM1, SGSM3, SH2B1, SH2D4A, SH3BGRL3, SH3GL1, SHARPIN, SHC1, SHCBP1, SHKBP1, SHLD2,
SHOC2, SHOX2, SHPK, SIAH2, SIK1, SIN3A, SIPA1, SIPA1L3, SIRT1, SIRT2, SIRT4, SIRT7, SIX1, SIX2, SIX3, SIX4, SIX5, SKA2, SKIC3, SKIDA1, SKIL, SKP1, SLC12A4, SLC12A6, SLC15A4,
SLC16A2, SLC16A3, SLC19A1, SLC19A2, SLC1A5, SLC22A4, SLC25A10, SLC25A11, SLC25A19, SLC25A21, SLC25A22, SLC25A25, SLC25A28, SLC25A37, SLC25A39, SLC25A42, SLC25A45, SLC25A5, SLC25A5-AS1, SLC25A51, SLC25A6, SLC26A2, SLC27A1, SLC2A4RG, SLC30A1,
SLC30A6, SLC33A1, SLC35B1, SLC35B2, SLC35E3, SLC35F5, SLC35F6, SLC35G1, SLC38A10, SLC38A12, SLC38A2, SLC38A9, SLC39A1, SLC39A10, SLC39A13, SLC39A3, SLC41A1, SLC44A1, SLC46A3, SLC4A11, SLC4A2, SLC52A2, SLC5A6, SLC7A5, SLC7A6OS,
SLC9A1, SLCO3A1, SLF2, SLFN5, SLFNL1, SLTM, SLX4IP, SLX9, SMAD2, SMAD3, SMAD5, SMAD6, SMARCA2, SMARCAD1, SMARCC1, SMARCD2, SMC6, SMDT1, SMG6, SMG9, SMIM14, SMIM26, SMOC1, SMPD1, SMURF2,
SMYD4, SNAP47, SNAPC4, SNAPC5, SNCB, SNHG10, SNHG11, SNHG12, SNHG15, SNHG29, SNHG32, SNHG5, SNHG6, SNHG7, SNHG9, SNORA10, SNORA14B, SNORA16A, SNORA17A, SNORA17B, SNORA21, SNORA44, SNORA48, SNORA50C, SNORA57,
SNORA6, SNORA64, SNORA67, SNORA70, SNORA71D, SNORA71E, SNORA78, SNORA84, SNORA9, SNORD104, SNORD110, SNORD12, SNORD12B, SNORD12C, SNORD18A, SNORD1C, SNORD2, SNORD22, SNORD31, SNORD35A, SNORD35B, SNORD36A, SNORD36C, SNORD42A, SNORD43,
SNORD47, SNORD48, SNORD49A, SNORD49B, SNORD4B, SNORD50A, SNORD50B, SNORD54, SNORD57, SNORD58C, SNORD59A, SNORD60, SNORD61, SNORD68, SNORD74, SNORD75, SNORD76, SNORD77, SNORD80, SNORD81, SNORD87, SNORD99, SNRNP25, SNRNP70, SNRPA,
SNRPA1, SNRPB, SNRPD1, SNUPN, SNX14, SNX17, SNX18, SNX24, SNX25, SNX27, SNX33, SNX5, SOCS1, SOCS3, SOCS5, SORT1, SOS1, SOWAHC, SOX12, SP1, SP2, SP3, SP4, SPAG4, SPAG7,
SPAG9, SPAST, SPATA2L, SPATS2L, SPC24, SPECC1, SPECC1L, SPEF1, SPHK2, SPIB, SPNS1, SPPL2A, SPPL3, SPRED1, SPRING1, SPRY1, SPRYD3, SPRYD4, SPSB2, SPSB3, SPTLC2, SPTSSA, SQLE, SRA1, SREBF1,
SREBF2, SRF, SRFBP1, SRGAP1, SRM, SRP19, SRP54, SRR, SRRT, SRSF1, SRSF2, SRSF4, SRSF5, SRSF7, SRSF9, SRXN1, SSBP1, SSBP2, SSBP3, SSH3, SSR4, SSR4P1, ST20, ST20-AS1, ST20-MTHFS,
ST3GAL2, ST3GAL3, ST3GAL4, ST3GAL5, ST6GAL2, ST6GALNAC6, STAM2, STAMBP, STARD3NL, STARD5, STARD7, STAT1, STAT2, STAT3, STIL, STIP1, STK11, STK11IP, STK17A, STK3, STK35, STKLD1, STMP1, STOX2, STPG1,
STRADA, STRN, STT3A, STT3B, STX10, STX16, STX16-NPEPL1, STX18, STX5, STX7, STX8, STYX, SUFU, SUGCT, SUGP2, SULT2B1, SUMF2, SUN2, SUOX, SUPT5H, SURF1, SURF2, SURF4, SURF6, SUV39H2,
SWSAP1, SWT1, SYCE2, SYDE2, SYNCRIP, SYNE4, SYNGR2, SYNM, SYNRG, SYPL1, SYT1, SYVN1, TACC3, TACO1, TADA2A, TADA3, TAF10, TAF12, TAF13, TAF1B, TAF4, TAF5L, TAF7, TAF8, TAF9,
TAGLN2, TANC1, TANGO2, TAOK1, TAOK2, TAOK3, TARBP1, TARBP2, TARDBP, TARS2, TARS3, TAS1R1, TAS1R3, TATDN2, TATDN3, TAX1BP3, TBC1D10A, TBC1D10B, TBC1D12, TBC1D13, TBC1D16, TBC1D20, TBC1D24, TBC1D5, TBCB,
TBCE, TBK1, TBL1X, TBL2, TBPL1, TBX18, TCEA1, TCERG1, TCF12, TCF25, TCF3, TCF7L2, TCIRG1, TCN2, TCP1, TDP1, TDRKH, TDRP, TEAD1, TECPR2, TECR, TEDC1, TEDC2, TEFM, TEKTIP1,
TEN1, TEN1-CDK3, TENT4A, TEPSIN, TERC, TESK2, TEX2, TEX22, TFAP4, TFB2M, TFE3, TFG, TFPI2, TFPT, TFRC, TGFB1, TGFB2, TGFBR2, TGS1, THAP1, THAP12, THAP7, THAP7-AS1, THAP8, THBS3,
THEM4, THNSL1, THOC6, THUMPD1, TIAM1, TICRR, TIGAR, TIGD1, TIGD5, TIGD7, TIMCC, TIMM10, TIMM13, TIMM17B, TIMM50, TIMM9, TIMMDC1, TINF2, TIPARP, TIPARP-AS1, TIPRL, TJP1, TK1, TKFC, TKT,
TLCD1, TLCD2, TLCD3A, TLE1, TLE3, TLE4, TLE6, TLN1, TLNRD1, TM2D2, TM2D3, TM7SF2, TM9SF1, TM9SF3, TMA16, TMBIM4, TMC4, TMCC2, TMCO6, TMED2, TMEM101, TMEM120A, TMEM120B, TMEM129, TMEM132A,
TMEM134, TMEM147, TMEM14B, TMEM160, TMEM161A, TMEM167B, TMEM17, TMEM170A, TMEM179B, TMEM184A, TMEM190, TMEM198B, TMEM205, TMEM222, TMEM223, TMEM230, TMEM238, TMEM263, TMEM267, TMEM41A, TMEM45A, TMEM50B, TMEM53, TMEM60, TMEM68,
TMEM70, TMEM72-AS1, TMEM80, TMEM9, TMEM91, TMEM94, TMEM9B, TMOD3, TMPO, TMSB10, TMSB4X, TMTC4, TMUB2, TMX2, TMX2-CTNND1, TNFRSF10B, TNFRSF12A, TNFRSF1A, TNFRSF6B, TNNC1, TNPO1, TNRC18, TNRC6B, TNS2, TNS3,
TNS4, TOB1, TOB2, TOLLIP, TOM1, TOM1L2, TOMM20, TOMM40, TOMM40L, TOMM5, TOMM6, TONSL, TOP2A, TOP2B, TOP3B, TOPORS, TOR1AIP1, TOR4A, TP53I3, TP53INP1, TP53INP2, TP53RK, TPCN1, TPD52L2, TPH2,
TPI1, TPM1, TPM2, TPRA1, TPRG1L, TPRKB, TPRN, TRAF2, TRAF4, TRAF7, TRAFD1, TRAPPC11, TRAPPC12, TRAPPC14, TRAPPC2L, TRAPPC6A, TRAPPC6B, TRERF1, TRIB1, TRIB2, TRIM13, TRIM25, TRIM28, TRIM32, TRIM34,
TRIM35, TRIM41, TRIM45, TRIM47, TRIM62, TRIM65, TRIM9, TRIO, TRIP10, TRIP12, TRIP4, TRMT10A, TRMT10C, TRMT112, TRMT1L, TRMT6, TRNP1, TSACC, TSC1, TSEN34, TSEN54, TSFM, TSKU, TSLIG3B, TSLIG3C,
TSN, TSPAN15, TSPAN31, TSPAN4, TSR2, TSR3, TSSC4, TTBK2, TTC17, TTC19, TTC23, TTC4, TTC41P, TTC9C, TTI2, TTLL11, TTLL5, TTPAL, TUBA1B, TUBA1C, TUBB3, TUBB4B, TUBG1, TUBGCP2, TUBGCP5,
TUBGCP6, TUFM, TUFT1, TULP3, TUSC2, TUT1, TUT7, TXLNA, TXN, TXNDC15, TXNDC16, TXNDC17, TXNDC9, TYK2, TYMP, TYMS, TYMSOS, TYW5, U2AF2, U2SURP, UACA, UAP1, UBA2, UBALD1, UBALD2,
UBB, UBC, UBE2B, UBE2C, UBE2D2, UBE2G1, UBE2I, UBE2M, UBE2Q1, UBE2Q2, UBE2R2, UBE2S, UBE2Z, UBE3B, UBFD1, UBIAD1, UBL4A, UBOX5, UBP1, UBQLN1, UBR7, UBTD1, UBTF, UBXN1, UCHL1,
UCHL5, UCKL1, UEVLD, UFL1, UFSP1, UGCG, UGDH, UGGT1, UGP2, UIMC1, ULBP1, ULK2, ULK3, UNC45A, UNC50, UPP1, UPRT, UQCC3, UQCRQ, URB1, URB1-DT, URB2, URM1, USF2, USF3,
USP1, USP16, USP20, USP22, USP28, USP3, USP30, USP31, USP32, USP34, USP36, USP39, USP40, USP5, USP9X, USPL1, UTP18, UTP4, UVRAG, UXT, VAMP1, VAMP4, VAT1, VAX2, VBP1,
VCF2, VCL, VCP, VDAC2, VEGFA, VEGFB, VEZF1, VEZT, VGF, VIM, VIRMA, VKORC1, VMA12, VPS13C, VPS13D, VPS18, VPS25, VPS28, VPS33A, VPS35, VPS35L, VPS37A, VPS45, VPS53, VPS9D1,
VRK2, VSIG10, VSTM2L, VTI1A, VTRNA2-1, WAC, WAPL, WASF3, WASH2P, WASHC4, WASHC5, WASL, WBP1, WBP11, WBP1L, WBP4, WDFY1, WDPCP, WDR1, WDR11, WDR24, WDR31, WDR35, WDR37, WDR45,
WDR55, WDR59, WDR5B, WDR6, WDR62, WDR73, WDR74, WDR81, WDR87, WDR89, WDR90, WDTC1, WFIKKN1, WFS1, WHAMM, WIPI1, WRNIP1, WSB2, WTAP, WTIP, XAB2, XKR9, XPC, XPNPEP1, XPO1,
XRCC3, XRN1, XTBD1, YAF2, YARS1, YBEY, YBX1, YIF1A, YIF1B, YJU2, YJU2B, YKT6, YPEL2, YPEL4, YPEL5, YRDC, YWHAE, YWHAG, YWHAQ, YWHAZ, YY1, YY1AP1, ZACN, ZBED3, ZBED5,
ZBTB1, ZBTB10, ZBTB2, ZBTB20, ZBTB25, ZBTB3, ZBTB34, ZBTB35, ZBTB37, ZBTB4, ZBTB45, ZBTB5, ZBTB7A, ZBTB7B, ZBTB8B, ZC3H10, ZC3H12A, ZC3H3, ZC3H4, ZC3H6, ZC3H7A, ZC3HC1, ZCCHC14, ZCCHC2, ZCCHC3,
ZCCHC4, ZCCHC9, ZCWPW1, ZDHHC12, ZDHHC13, ZDHHC24, ZDHHC4, ZDHHC5, ZDHHC6, ZDHHC9, ZER1, ZFAND2B, ZFAND3, ZFAND5, ZFAS1, ZFAT, ZFP30, ZFP36L1, ZFP36L2, ZFP62, ZFP91, ZFP91-CNTF, ZFX, ZFYVE1, ZFYVE21,
ZGPAT, ZIC5, ZKSCAN2, ZKSCAN8, ZMIZ1, ZMYM2, ZMYM3, ZMYM4, ZMYM5, ZNF101, ZNF107, ZNF114, ZNF138, ZNF14, ZNF141, ZNF142, ZNF143, ZNF146, ZNF148, ZNF17, ZNF174, ZNF18, ZNF180, ZNF181, ZNF195,
ZNF200, ZNF211, ZNF219, ZNF23, ZNF235, ZNF236, ZNF251, ZNF254, ZNF276, ZNF281, ZNF296, ZNF3, ZNF335, ZNF337, ZNF34, ZNF341, ZNF367, ZNF384, ZNF394, ZNF398, ZNF410, ZNF417, ZNF418, ZNF425, ZNF430,
ZNF431, ZNF436, ZNF436-AS1, ZNF44, ZNF443, ZNF446, ZNF461, ZNF467, ZNF497, ZNF500, ZNF503-AS1, ZNF507, ZNF511, ZNF513, ZNF517, ZNF518A, ZNF524, ZNF552, ZNF555, ZNF564, ZNF565, ZNF569, ZNF570, ZNF574, ZNF575,
ZNF576, ZNF579, ZNF580, ZNF581, ZNF584, ZNF587, ZNF595, ZNF621, ZNF623, ZNF628, ZNF646, ZNF653, ZNF668, ZNF669, ZNF670, ZNF670-ZNF695, ZNF672, ZNF678, ZNF680, ZNF687, ZNF691, ZNF695, ZNF696, ZNF7, ZNF70,
ZNF703, ZNF714, ZNF718, ZNF724, ZNF726, ZNF740, ZNF75A, ZNF76, ZNF766, ZNF768, ZNF77, ZNF770, ZNF774, ZNF775, ZNF776, ZNF778, ZNF784, ZNF786, ZNF787, ZNF789, ZNF799, ZNF8, ZNF800, ZNF823, ZNF827,
ZNF837, ZNF92, ZNFX1, ZNHIT2, ZNRD2, ZNRF2, ZPR1, ZRANB3, ZSCAN16, ZSCAN20, ZSCAN21, ZSCAN25, ZSCAN32, ZSWIM1, ZSWIM3, ZSWIM4, ZSWIM7, ZSWIM8, ZWILCH, ZZEF1
